Set: CNOT3 19339689 ChIP-ChIP MESCs Mouse
Species: Mus musculus
Database: Enrichr library ChEA 2022
Study: PMID:19339689
Set type: target genes near binding peaks of a transcription factor in ChIP experiments
Resource: https://maayanlab.cloud/chea3/

Genes (1083):
Aaas, Aanat, Abhd1, Abhd5, Ablim2, Abtb2, Acot1, Acot12, Acot2, Acot4, Acot6, Acsl3, Actb, Actg1, Actr1b, Adamts2, Adamts20, Adamtsl4, Adcy2, Adcy7, Add3, Adpgk, Adra2c, Adrb2, Adrm1,
Agpat2, Akap1, Akap10, Alas1, Aldh1l2, Alg5, Alkbh2, Alkbh4, Alkbh5, Aloxe3, Ampd3, Angptl1, Ankib1, Ankrd10, Ankrd13c, Ankrd17, Ankrd37, Ankrd49, Ankrd54, Antxr2, Apbb2, Apln, Aplp2, Arf4, Arf6,
Arhgdia, Arih1, Arl1, Arl8b, Armc6, Armc7, Armc9, Arpc5, Arpc5l, Arrdc2, Arv1, Arvcf, Asb6, Asb8, Atf5, Atg16l1, Atg3, Atg4b, Atox1, Atp10a, Atp13a1, Atp6ap2, Atp6v1b2, Atpaf2, Atxn7l2,
B3galt6, B4galnt3, B4galt1, B4galt3, Bag5, Banp, Bcl11a, Bcl11b, Bclaf1, Bcor, Bicd2, Birc6, Bmp1, Bmper, Bmpr2, Bnc2, Bnip2, Bop1, Brca1, Brca2, Brms1, Btbd6, C1qbp, C1ql1, C1qtnf3,
Cabin1, Cables1, Cabp7, Cacna2d3, Cacybp, Calm1, Calm3, Camk2b, Camk2g, Capn7, Casp14, Casp9, Casr, Catsper2, Cbfb, Cbln1, Cbx8, Ccdc12, Ccdc124, Ccdc18, Ccdc69, Ccne1, Ccne2, Ccnl2, Cct6a,
Cd151, Cd164, Cd247, Cd320, Cd3d, Cd3g, Cd83, Cdc50a, Cdc5l, Cdc7, Cdca4, Cdh1, Cdkn1b, Cds2, Cenpl, Cep135, Cep57, Cep68, Cep78, Cfl1, Chaf1a, Chchd1, Cherp, Chgb, Chit1,
Chml, Chmp2a, Chst2, Chst8, Cib1, Cideb, Ckap2, Clca2, Clcn2, Cldn3, Clk1, Clock, Cmtm4, Cmtm8, Cnbp, Cnih3, Cnn3, Cnnm2, Cnot2, Cnot3, Cnot7, Cog4, Col15a1, Col16a1, Col18a1,
Col27a1, Col4a1, Col4a2, Comtd1, Copg2, Coq2, Coro6, Cox5a, Cox6a1, Cpe, Cpne1, Cpne2, Cpsf4, Creb1, Creb3l3, Crebl2, Crtap, Crtc1, Cry1, Cryba1, Csnk1d, Ctnnal1, Ctrl, Cul2, Cul5,
Cxxc4, Cyfip2, Cyld, Cyp2r1, Cyp2s1, Dalrd3, Dars2, Daxx, Dbndd2, Dck, Dclre1a, Dctd, Dctn6, Ddx20, Ddx46, Deaf1, Dennd1a, Dennd2d, Denr, Derl3, Dffb, Dgat1, Dgcr8, Dgkz, Dhdds,
Dhx9, Dll1, Dlx3, Dmbt1, Dnaaf19, Dnaja1, Dnajb4, Dnajc1, Dnajc16, Dnajc19, Dnajc2, Dnajc5, Dnajc8, Dnase1l2, Dner, Dnm1l, Dock4, Dock7, Dohh, Dolpp1, Dpp8, Dsg2, Dstn, Dtx4, Dus3l,
Dusp15, Dusp26, Dvl1, Dynll2, Dzip1l, E2f5, E2f7, Eaf2, Ecel1, Ech1, Edc4, Eea1, Eftud2, Eif4a2, Eif5b, Elovl1, Emilin1, Eno1, Eno3, Enpp4, Epb41l5, Epc1, Ephb2, Eral1, Ergic2,
Esrra, Etf1, Etv6, Exoc2, Exosc8, Fads6, Fancm, Fasn, Fastkd5, Fbl, Fbln1, Fbxl15, Fbxl4, Fbxl7, Fbxo46, Fbxo8, Fdx1, Fem1b, Ferd3l, Fgd6, Fgf18, Fgf3, Fkbp10, Fkbp3, Fkbp5,
Flt3, Fmnl1, Fndc3b, Foxa3, Foxc2, Foxd2, Foxo1, Foxq1, Frmd6, Fstl1, Fstl4, Fubp1, Fubp3, Fzr1, Gabra5, Galnt14, Galnt3, Galr3, Gas1, Gas2l1, Gba2, Gbx2, Gcat, Gdf1, Gdf6,
Gfra4, Gga2, Gga3, Gjc1, Glul, Gmeb2, Gmppb, Gna14, Gnas, Gnb1l, Gnpda1, Gnptg, Golph3, Golt1b, Gorasp2, Got1, Gp1bb, Gprc5c, Gps1, Grhl3, Gsc, Gse1, Gspt1, Gstcd, Gtf2a2,
Gtf2f1, Gtf3a, Gtf3c1, Gtpbp1, Has3, Hccs, Heatr3, Hecw2, Hells, Hhat, Hhex, Hint2, Hmga1, Hmga2, Hmgn1, Hmgn2, Homer1, Hoxa11, Hoxa3, Hoxa5, Hoxc12, Hoxd10, Hoxd8, Hps6, Hs3st3b1,
Hs6st1, Hsd11b2, Hsd17b4, Hsdl1, Hsf1, Hsf4, Hspd1, Hspe1, Htr7, Hunk, Hyal2, Icam5, Id4, Idh2, Ier5, Ifit2, Ifrd1, Igsf1, Igsf21, Igsf8, Ihh, Ikzf3, Il16, Il17rc, Ilkap,
Impdh1, Ing1, Inha, Insig2, Insm1, Insm2, Ints12, Ints8, Ipmk, Ipo11, Ipo9, Iqcg, Iqsec3, Irak3, Irx6, Isl2, Itfg1, Itgav, Itgb1, Itgb4, Itpkc, Jak1, Josd1, Kcnc3, Kcnmb4,
Kcnn2, Kcnq1, Kctd18, Kctd3, Kctd5, Khdrbs1, Khk, Khsrp, Kif13a, Kif22, Kin, Kit, Klf13, Klf4, Klf5, Klhdc4, Klhdc8a, Klhl21, Kndc1, Kpna2, Krit1, Krt25, Krt6a, Ldlrap1, Letm1,
Lig4, Limk2, Lipe, Lix1, Lmln, Lmnb2, Lmo2, Lmx1a, Lnx2, Lonp1, Lrig2, Lrrc24, Lrrc25, Lrrc40, Lrrc58, Lrrk2, Lsm11, Lsm6, Lypd1, Lyrm2, Mafg, Man2a1, Man2b1, Map1lc3b, Map2k2,
Map2k5, Map3k4, Map3k5, Map3k6, Map6d1, Mapk1, Mars2, Mat2a, Matr3, Mchr1, Mcm7, Mcoln1, Mcph1, Mecr, Med25, Mesp2, Mfn1, Mgat3, Mia3, Mier1, Mipep, Mixl1, Mmaa, Mmp15, Mocos,
Mppe1, Mro, Mrpl12, Mrpl32, Mrpl48, Mrpl49, Mrpl52, Mrps26, Mrps7, Msh6, Msi2, Msn, Mtch2, Mtdh, Mtf2, Mthfd1l, Mthfsd, Mtmr4, Mtmr9, Mto1, Mtus1, Mtx2, Mus81, Mybl2, Myo10,
Myo5a, Myo5b, Myoz1, Nadk, Nags, Nans, Nbr1, Ncam1, Ncapd3, Ncbp2, Ncoa5, Ncor1, Ndel1, Ndrg3, Ndufa13, Ndufa6, Ndufs5, Nebl, Nefh, Nenf, Nes, Neurog2, Nfasc, Nfat5, Nfyc,
Ngfr, Nhlrc1, Nhlrc2, Nif3l1, Nipbl, Nkd2, Nkx2-4, Nkx6-2, Nog, Arc, Nol3, Nol4, Nol7, Notch2, Nptx1, Nptx2, Nptxr, Nr1d2, Nr4a2, Nrarp, Nrg3, Nrtn, Nrxn2, Nsfl1c, Nsg1, Nsun2,
Ntng2, Nucleolin, Nudt19, Numa1, Nup188, Nup43, Nup62, Nup98, Ocln, Ogg1, Olig1, Onecut1, Onecut3, Opn3, Oprd1, Ormdl3, Osr2, Otop2, Otx1, Ovol1, P4hb, Pacs1, Paip1, Pak1ip1, Pam,
Papolb, Papss1, Paqr9, Pard3, Pax2, Pbx3, Pcdha5, Pcdhb12, Pcdhb13, Pcdhga11, Pcdhga8, Pcdhga9, Pcdhgb4, Pcdhgb5, Pcdhgb7, Pcgf2, Pcmt1, Pdcd6ip, Pdia3, Pdik1l, Pdlim2, Pdss2, Pdxp, Pdzd8, Per2,
Perp, Pfkfb3, Pfn1, Pgls, Pgr, Phactr4, Phkb, Phlda3, Phyhipl, Pigl, Pigp, Pik3r2, Pitpnb, Pitx1, Pkhd1, Pla2g2d, Plcb3, Plk4, Plod1, Plxnc1, Pmpcb, Pofut4, Pole, Polr1e, Polr2h,
Polr3d, Pomt1, Pop5, Pou4f1, Ppia, Ppib, Ppil3, Ppl, Ppm1e, Ppm1g, Ppm1k, Ppp1r14b, Ppp3cb, Ppp3cc, Ppp6c, Prdm16, Prdx1, Prdx5, Prep, Mbp, Prkab1, Prkar2b, Prkcz, Pkd1, Prpf40b,
Prpf6, Prr3, Prrc1, Prss8, Psat1, Psd, Psma2, Psma3, Psma4, Psma7, Psmb3, Psmb9, Psmc2, Psmd7, Psph, Ptcd1, Ptcd2, Ptdss2, Pten, Ptges2, Pgf, Pthlh, Ptma, Ptpn12, Ptpn2,
Ptpn3, Ptpn5, Ptpn6, Ptpn9, Ptpre, Ptprg, Ptpru, Pxmp2, Pycr2, Rab10, Rab1b, Rab20, Rab23, Rab27b, Rab33b, Rab9b, Rabepk, Rad23b, Raf1, Rai14, Ranbp1, Ranbp2, Rarb, Rasa3, Rasgrp1,
Rasip1, Raver2, Rb1cc1, Rbks, Rbm12, Rbm38, Rbm39, Rbm6, Rbm7, Rbms2, Rbmx, Rcc1, Rcn2, Rdh10, Rdx, Recql, Rela, Rer1, Rfc4, Rffl, Rfk, Rfng, Rheb, Rhot1, Ring1,
Riok3, Ripk1, Rnaseh2b, Rnd2, Rnf149, Rnf151, Rnf2, Rnf24, Rnf26, Rnf4, Rnf44, Rnpep, Rock1, Rock2, Rogdi, Ror2, Rpa1, Rpe, Rph3al, Rpl10a, Rpl14, Rpl17, Rpl28, Rpl32, Rpl35,
Rpl5, Rpl7, Rpl7a, Rps15a, Rps17, Rps19, Rps2, Rps20, Rps8, Rwdd1, Rxfp2, Rxrb, Rybp, S100pbp, Sall1, Samd10, Sap18, Sap30, Sart1, Scamp1, Scand1, Cd36, Scarf2, Sccpdh, Scn3b,
Scrib, Scyl3, Sdf4, Sdk2, Secisbp2, Seh1l, Sema6c, Senp8, Sephs2, Serbp1, Sertad1, Sesn2, Setd5, Setdb1, Sez6, Sap130, Sfn, Sfrp2, Sp5, Sh3gl1, Sh3rf1, She, Sin3a, Ski, Slc11a2,
Slc15a4, Slc16a14, Slc16a3, Slc18a1, Slc19a2, Slc22a3, Slc25a1, Slc25a10, Slc25a11, Slc25a29, Slc27a2, Slc2a1, Slc2a8, Slc30a5, Slc35a5, Slc35b1, Slc35f5, Slc36a4, Slc37a1, Slc39a6, Slc5a11, Slc5a2, Slc6a2, Slc7a1, Slc7a7,
Slc9a8, Slk, Sltm, Smad7, Smarcb1, Smarce1, Smo, Smpd1, Smyd2, Smyd4, Snai1, Snai3, Snap23, Snrpa1, Snrpb, Sntb2, Sntg1, Snx4, Snx5, Snx9, Socs2, Socs3, Socs4, Sod2, Sox1,
Sox11, Sp8, Spag8, Spock2, Spon1, Spred1, Sra1, Srd5a1, Srebf1, Srm, Srrm1, Srrm2, Ss18, Ss18l1, Ssbp4, Sstr2, Ssu72, St14, St3gal4, St8sia5, Stag1, Stam, Stam2, Stat1, Stat3,
Stat5b, Stk17b, Stk25, Stk38, Stoml1, Strn, Sub1, Sumf1, Sumo3, Suox, Surf2, Svil, Swap70, Syt10, Tac4, Tacc2, Taf11, Taf12, Tal1, Tap1, Tapbpl, Tardbp, Tbc1d24, Tbc1d9, Tbk1,
Tbxa2r, Tcf12, Tcf7, Tcp11l2, Tef, Tfdp1, Thap2, Thap4, Thbs4, Thoc5, Tiam2, Timm50, Tiparp, Tiprl, Tkt, Tle4, Tll1, Tlx3, Tm2d2, Tm2d3, Tmbim4, Tmcc2, Tmed10, Tmed5, Tmem106c,
Tmem11, Tmem131, Tmem168, Tmem50a, Tmem54, Tmem62, Tmem70, Tmem80, Tmpo, Tmprss11e, Tnfaip2, Tnfaip8, Tnfrsf21, Tomm20, Tomm22, Tomm40, Tor1a, Tor1aip2, Tpcn2, Tpk1, Tpm4, Tpr, Tprkb, Tra2a, Tradd,
Trappc5, Trim26, Trim27, Trim39, Trim59, Trim65, Trim7, Tsn, Tsnax, Tspan4, Tssk3, Tssk6, Ttc14, Ttc9, Tubb3, Tusc2, Twist2, Twsg1, Txndc11, Txndc9, Txnrd3, Tyr, Tyro3, Tyw2, Ube2g1,
Ube2g2, Ube2l3, Ube2o, Ube2t, Ube3a, Ubox5, Ubqln1, Ubr1, Uck1, Umps, Unc119, Unc50, Unc5b, Ung, Upf1, Usf2, Usp10, Usp13, Usp16, Usp22, Usp38, Usp39, Ust, Vac14, Vamp5,
Vars2, Vdac2, Vezt, Vldlr, Vps26b, Vps35, Vps36, Vps37a, Vps4b, Vrk2, Vsx1, Vtn, Vwa2, Was, Wasf3, Wbp1, Wdhd1, Wdr41, Wdr47, Wdr75, Wee1, Wnt10b, Wnt5a, Wnt9b, Wrnip1,
Xkr7, Xpo6, Xrcc2, Xylt1, Yap1, Yars2, Ythdf2, Ywhab, Yy1, Zbtb1, Zbtb22, Zbtb25, Zbtb32, Zbtb44, Zbtb5, Zc3h7a, Zcchc3, Zcchc9, Zdhhc1, Zdhhc14, Zdhhc20, Zdhhc5, Zfp3, Zfp36l2, Zfyve16,
Zfyve28, Zmat3, Zmynd19, Znhit2, Zpbp2, Zranb2, Zswim4
